Organism: Mus musculus
Source: TransmiR v3, literature

Activated microRNAs (8):
- mmu-mir-132: PMID 23818645
- mmu-mir-142a: Bone marrow derived macrophages, ChIP; PMID 33204326
- mmu-mir-212: PMID 23818645
- mmu-mir-302a: PMID 23821545
- mmu-mir-302b: PMID 23821545
- mmu-mir-302c: PMID 23821545
- mmu-mir-302d: PMID 23821545
- mmu-mir-367: PMID 23821545

Transcription factor: Ahr (aryl-hydrocarbon receptor)
